Organism: Homo sapiens
Source: Probes & Drugs

Targets (11):
- MEN1 (menin 1): biochemical pActivity 4.4
- HSD17B10 (hydroxysteroid 17-beta dehydrogenase 10): biochemical pActivity 4.5
- FBXO3 (F-box protein 3): biochemical pActivity 4.65
- IMPA1 (inositol monophosphatase 1): biochemical pActivity 4.9
- TDP1 (tyrosyl-DNA phosphodiesterase 1): biochemical pActivity 4.75
- ALDH1A1 (aldehyde dehydrogenase 1 family member A1): biochemical pActivity 4.4
- HPGD (15-hydroxyprostaglandin dehydrogenase): biochemical pActivity 4.95
- KMT2A (lysine methyltransferase 2A): biochemical pActivity 4.4
- MAPT (microtubule associated protein tau): biochemical pActivity 4.4
- KDM4E (lysine demethylase 4E): biochemical pActivity 4.9
- FFP: biochemical pActivity 4.3

Compound: Oroxin A
